Organism: Homo sapiens
Source: MSigDB 2026.2.Hs, KEGG MEDICUS pathways

Members (6):
- JAK2 (Janus kinase 2)
- LEP (leptin)
- LEPR (leptin receptor)
- STAT3 (signal transducer and activator of transcription 3)
- STAT5A (signal transducer and activator of transcription 5A)
- STAT5B (signal transducer and activator of transcription 5B)

Gene set: KEGG_MEDICUS_REFERENCE_LEP_LEPR_SIGNALING_PATHWAY
Pathway Definition from KEGG: LEP -> LEPR -> JAK2 -> STAT3/5. LEP-LEPR signaling pathway. Pathway ID: N01800. Pathway type: Reference. Pathway class: nt06325 Hormone/cytokine signaling.
Exact source: N01800
